RBCK1 (RANBP2-type and C3HC4-type zinc finger containing 1)
Homo sapiens, ChEA3 tissue library, ovary

Content: genes co-expressed with the factor in samples of this tissue

Co-expressed genes (300):
CLEC4E, RP11-493L12.6, NYAP1, IGFBP1, ZGLP1, CSF1, ICAM3, IGFN1, IFNL3, BBC3, FOXE1, IL38, AC007325.2, SLCO4A1, CELA3A, CCM2L, PADI1, TPRA1, MNMIP1, CLDN2, GDF15, GSTA8P, LIF, NFKB2, ICAM5,
AC008069.2, FEZF2, PFKFB3, SULT1C2, NEURL3, HMOX1, IFNL1, NEURL1, PPP2R5B, PANX2, ISM2, FLYWCH1, RPL38P4, IFI35, IRF7, PRODH, RP11-96C23.12, RP11-309L24.4, KLHDC7A, MAFG, CYBA, ENO2, RAP2CP1, GAL3ST1, SRXN1,
FTH1, PML, ITGB3, IFNL2, DUSP5, TRNP1, TNIP1, TINAGL1, NPM1P47, RP11-356M20.1, HELZ2, CRYM, KNDC1, EPS8L2, SEMA4B, FAM25A, RP11-813N20.2, IFNB1, PPP1R2P1, SPP1, QPRT, SH3GL1, TBC1D20, TMEFF1, NKX2-4,
AC254788.1, ZMIZ2, PHLDA3, DDIT4, COL7A1, HEXD, HAS3, TCF15, MTND4P19, GPRC5C, BCAR1, SLC26A11, IER3, DHRS13, PIP5KL1, AMIGO2, UTF1, SLC15A4, DNMT3B, PPP1R3G, APOL1, FXYD6-FXYD2, OGFR, MICE, KCNJ16,
RCC2P1, IGFBP6, ANXA4, HCG4P11, NFE2L1, CCND3, SULT1C2P2, SH2B2, PPP1R1A, IGLVI-63, LOC440461, SLC17A3, PPAN-P2RY11, SMAD3, IL6, LCN1P1, GALNT18, GUCY2EP, DGCR6, CORO6, TSC22D4, UBE2Z, FAM193B, BATF2, FXYD2,
AKR1C1, TSKU, RP11-497K15.1, CLCN7, APOL2, ZNFX1, ITGB4, SLX1A, ABCC3, TNFRSF11B, IGLV3-29, ZC3H12A, P4HB, PIM3, EHBP1L1, SMOX, CEP170B, ALOX12B, GYS1, RP11-927P21.6, LARP7P3, RP11-5A19.5, CGB7, SLC16A5, PAX8,
VPS37D, ARFGAP1, HGS, ATP5F1AP1, RHBDD3, SLC2A4RG, PWWP2B, CYP2C60P, ARHGAP27, CDH16, CEBPD, BCKDK, SNPH, DDX41, AGRN, HMX1, BAIAP2L2, SQSTM1, TP53I13, PAQR6, OAS3, MZT1P2, PPP1R16A, DNAJB2, ANGPTL4,
MARCHF9, OSGIN1, MTA1, SLC39A13, CARD10, CX3CL1, WSB1, RAPGEF3, AC009502.1, AC006987.5, KCP, PYGB, BNIP3, TTC7A, PABPC1L, TRIM16L, CUEDC1, INPPL1, RP11-520P18.1, SLC3A2, OGDH, TRIM74, ADM, TNFAIP2, UNKL,
LMF2, LAMA5, ZFHX3, CA12, SLC67A1, GS1-259H13.13, CITED4, UPK1A, ULK1, KIFC3, CRYBG2, CPT1B, PRSS53, EVA1B, ORAI3, POLD4, RARRES2P2, SGSM2, PADI3, SULT1C4, WBP2, LZTS2, DPYSL4, TGFA, CD276,
DGKQ, CDCP1, CXCL5, BLVRB, RFNG, CTB-60B18.22, MNX1, GPR15, SESN2, A4GALT, H2AC3P, BIN1, RP11-550C4.4, RNF126, PROSER2, DHX58, DGCR2, MZT2B, NKX2-3, RBPMS, PARP10, DENND4B, RNF112, TOLLIP, SOX12,
HLA-A, F8A2, CATSPER1, PFKP, WDR45B, MUS81, KIAA0930, SPSB2, FAM229A, FGFR1, TAF1C, APBB1IP, C12orf75, IFIT2, GGT1, ARFRP1, IRAK1, SIRT7, KIFC2, RP11-863N1.4, SLC75A1, PLEKHM1, HMGN2P34, RP11-547L9.1, BRSK2,
SLC7A5, AMDHD2, TBC1D10A, RAB11FIP5, SYNGR3, SLC66A1, PFKFB4, GLS, CSNK1D, PLEKHM2, GALE, ATP6V0C, DMTN, LPCAT1, DUSP8, CNOT12, TEX19, SOCS1, ITGAD, PKD1P1, MZT2A, GOLGA2P7, TRIB3, RP11-614F17.1, NPTXR
